Organism: Mus musculus
Source: Alliance of Genome Resources curated wild-type expression
Aspect: anatomical structure

Genes expressed here (80):
- Tnk2 (tyrosine kinase, non-receptor, 2): (TS27, RNA in situ) PMID:16750431; (TS28, RNA in situ) PMID:16750431
- Jph3 (junctophilin 3): (TS28, RNA in situ) PMID:14559359
- Elmo1 (engulfment and cell motility 1): (TS28, RNA in situ) PMID:31521773
- Rasd2 (RASD family, member 2): (TS28, RNA in situ) PMID:15199135
- Naa20 (N(alpha)-acetyltransferase 20, NatB catalytic subunit): (TS26, immunohistochemistry) PMID:22101279
- Npy2r (neuropeptide Y receptor Y2): (TS28, RNA in situ) PMID:9722158
- Adcy5 (adenylate cyclase 5): (TS28, RNA in situ) PMID:16615126
- Kcnip4 (Kv channel interacting protein 4): (TS28, RNA in situ) PMID:16112838
- Zfp503 (zinc finger protein 503): (TS26, immunohistochemistry) PMID:23684982
- Gpr155 (G protein-coupled receptor 155): (TS28, RNA in situ) PMID:20537985
- Rbfox1 (RNA binding protein, fox-1 homolog (C. elegans) 1): (TS28, RNA in situ) PMID:21346316
- Crbn (cereblon): (TS28, RT-PCR) PMID:20131966
- Hap1 (huntingtin-associated protein 1): (TS28, RNA in situ) PMID:10713390
- Pak2 (p21 (RAC1) activated kinase 2): (TS28, western) PMID:33482876
- Fos (Fos proto-oncogene, AP-1 transcription factor subunit): (TS28, immunohistochemistry) PMID:33482876
- Foxo6 (forkhead box O6): (TS28, RNA in situ) PMID:16326148; (TS28, RNA in situ) PMID:12857750
- Slc1a2 (solute carrier family 1 (glial high affinity glutamate transporter), member 2): (TS28, RNA in situ) PMID:8601800
- Map2 (microtubule-associated protein 2): (TS26, immunohistochemistry) PMID:22101279
- En1 (engrailed 1): (TS28, knock-in reporter) PMID:11312297
- Wfs1 (wolframin ER transmembrane glycoprotein): (TS28, RNA in situ) PMID:24694561; (TS26, RNA in situ) PMID:24694561; 1 more
- Prmt8 (protein arginine N-methyltransferase 8): (TS28, RNA in situ) PMID:17512914
- Hspb8 (heat shock protein family B (small) member 8): (TS28, RNA in situ) PMID:22213583
- Slc29a4 (solute carrier family 29 (nucleoside transporters), member 4): (TS28, immunohistochemistry) PMID:17408864
- Lmo4 (LIM domain only 4): (TS27, RNA in situ) PMID:10512198
- Th (tyrosine hydroxylase): (TS28, immunohistochemistry) PMID:32561725; (TS28, immunohistochemistry) PMID:18647754; 1 more
- Cul5 (cullin 5): (TS28, knock-in reporter) PMID:30269386; (TS27, knock-in reporter) PMID:30269386
- Cntn5 (contactin 5): (TS28, RNA in situ) PMID:28346043
- Racgap1 (Rac GTPase-activating protein 1): (TS28, knock-in reporter) PMID:11287179
- Pak3 (p21 (RAC1) activated kinase 3): (TS28, western) PMID:33482876
- Lsamp (limbic system-associated membrane protein): (TS28, RNA in situ) PMID:24633737
- Mapk4 (mitogen-activated protein kinase 4): (TS28, RNA in situ) PMID:20956558
- Gad1 (glutamate decarboxylase 1): (TS28, immunohistochemistry) PMID:18647754; (TS28, RNA in situ) PMID:25322942
- Gpr12 (G-protein coupled receptor 12): (TS28, RNA in situ) PMID:12574419
- Snca (synuclein, alpha): (TS26, immunohistochemistry) PMID:19885730; (TS27, immunohistochemistry) PMID:19885730
- Sox1 (SRY (sex determining region Y)-box 1): (TS26, immunohistochemistry) PMID:23684982
- Rarb (retinoic acid receptor, beta): (TS26, immunohistochemistry) PMID:9240560; (TS27, immunohistochemistry) PMID:9240560
- Casp12 (caspase 12): (TS28, knock-in reporter)
- Cygb (cytoglobin): (TS28, RNA in situ) PMID:16899760
- Drd1 (dopamine receptor D1): (TS27, RNA in situ) PMID:10998124; (TS28, RNA in situ) PMID:10998124
- Jph4 (junctophilin 4): (TS28, RNA in situ) PMID:14559359
- Elmo2 (engulfment and cell motility 2): (TS28, RNA in situ) PMID:31521773
- Fez1 (fasciculation and elongation protein zeta 1): (TS28, immunohistochemistry) PMID:18647754
- Bcl11a (BCL11 transcription factor A): (TS28, knock-in reporter) PMID:27453576
- Pdyn (prodynorphin): (TS27, RNA in situ) PMID:10998124; (TS28, RNA in situ) PMID:10998124
- Prkn (parkin RBR E3 ubiquitin protein ligase): (TS28, immunohistochemistry) PMID:11675120
- Sv2a (synaptic vesicle glycoprotein 2a): (TS26, immunohistochemistry) PMID:23937191; (TS28, immunohistochemistry) PMID:23937191; 1 more
- Epha5 (Eph receptor A5): (TS27, knock-in reporter) PMID:19326470
- Slc1a3 (solute carrier family 1 (glial high affinity glutamate transporter), member 3): (TS28, RNA in situ) PMID:8601800
- Ppp1r12a (protein phosphatase 1, regulatory subunit 12A): (TS28, western) PMID:33482876
- Tac1 (tachykinin 1): (TS27, RNA in situ) PMID:10998124; (TS28, RNA in situ) PMID:10998124
- Foxo1 (forkhead box O1): (TS28, RNA in situ) PMID:16326148
- Oprm1 (opioid receptor, mu 1): (TS28, RT-PCR) PMID:32381649
- Sema4f (sema domain, immunoglobulin domain (Ig), TM domain, and short cytoplasmic domain): (TS27, RNA in situ) PMID:21945643; (TS26, RNA in situ) PMID:21945643; 1 more
- Mirlet7d (microRNA let7d): (TS27, RNA in situ) PMID:31653921
- Drd2 (dopamine receptor D2): (TS27, RNA in situ) PMID:10998124; (TS28, RNA in situ) PMID:10998124
- Rai1 (retinoic acid induced 1): (TS28, knock-in reporter) PMID:17517686
- Ahi1 (Abelson helper integration site 1): (TS28, immunohistochemistry) PMID:18785627
- Kcnip1 (Kv channel-interacting protein 1): (TS28, RNA in situ) PMID:16112838
- Opalin (oligodendrocytic myelin paranodal and inner loop protein): (TS28, immunohistochemistry) PMID:18490449
- Kcnip3 (Kv channel interacting protein 3, calsenilin): (TS28, RNA in situ) PMID:16112838
- Naa25 (N(alpha)-acetyltransferase 25, NatB auxiliary subunit): (TS26, immunohistochemistry) PMID:22101279
- Efna5 (ephrin A5): (TS27, immunohistochemistry) PMID:20738842; (TS26, immunohistochemistry) PMID:20738842
- Foxp1 (forkhead box P1): (TS28, RNA in situ) PMID:14980377
- Drd3 (dopamine receptor D3): (TS28, RNA in situ) PMID:10998124
- Mir137 (microRNA 137): (TS27, RNA in situ) PMID:30578296
- Pak1 (p21 (RAC1) activated kinase 1): (TS28, western) PMID:33482876
- Mbp (myelin basic protein): (TS28, immunohistochemistry) PMID:18490449
- Ppp1r1b (protein phosphatase 1, regulatory inhibitor subunit 1B): (TS28, immunohistochemistry) PMID:27480591; (TS27, immunohistochemistry) PMID:27480591
- Kcnip2 (Kv channel-interacting protein 2): (TS28, RNA in situ) PMID:16112838
- Foxp2 (forkhead box P2): (TS28, immunohistochemistry) PMID:12687690; (TS28, RNA in situ) PMID:12687690
- Fgf11 (fibroblast growth factor 11): (TS28, RNA in situ) PMID:10644718
- Arhgap10 (Rho GTPase activating protein 10): (TS28, RT-PCR) PMID:33482876
- Reln (reelin): (TS27, RNA in situ) PMID:9182958
- Slc17a5 (solute carrier family 17 (anion/sugar transporter), member 5): (TS28, immunohistochemistry) PMID:16023578
- Gpr26 (G protein-coupled receptor 26): (TS28, RNA in situ) PMID:17363172
- Elmo3 (engulfment and cell motility 3): (TS28, RNA in situ) PMID:31521773
- Cartpt (CART prepropeptide): (TS28, RNA in situ) PMID:27080622
- Pls3 (plastin 3 (T-isoform)): (TS28, RNA in situ) PMID:21862448
- Lrrk2 (leucine-rich repeat kinase 2): (TS28, RNA in situ) PMID:20403420
- Penk (preproenkephalin): (TS28, RNA in situ) PMID:10998124; (TS27, RNA in situ) PMID:10998124

Structure: accumbens nucleus
Identifier: EMAPA:32789
Parent terms: is a brain nucleus; part of ventral striatum
